actin filament organization (GO:0007015)
Rattus norvegicus, miEAA, GO Annotations indirect mature

microRNAs (11):
rno-miR-16-5p, rno-miR-133a-3p, rno-miR-15b-5p, rno-miR-133a-5p, rno-miR-338-3p, rno-miR-21-5p, rno-miR-29c-3p, rno-miR-34a-5p, rno-miR-1-3p, rno-miR-124-3p, rno-miR-293-5p
